Organism: Saccharomyces cerevisiae S288C
Source: Gene Ontology annotations
Aspect: molecular function
Evidence codes: EXP inferred from experiment; IBA biological aspect of ancestor; IDA direct assay; IEA electronic annotation; IGI genetic interaction; IMP mutant phenotype; ISA sequence alignment; ISS sequence or structural similarity; NAS non-traceable author statement; TAS traceable author statement

Genes annotated directly (117):
- HSP82 (Hsp90 family chaperone HSP82): enables, IDA PMID:12235160; IMP PMID:27068472; IEA; IBA
- MDL1 (ATP-binding cassette permease MDL1): enables, IDA PMID:12746444; IEA
- ARB1 (ATP-binding cassette family ATPase ARB1): enables, IMP PMID:16260602; IDA PMID:31189955; IEA
- RAD5 (DNA helicase RAD5): enables, EXP PMID:17936713; IDA PMID:7961763; IEA
- PCH2 (Pch2p): enables, IDA PMID:24367111; IMP PMID:24367111; IEA
- DDR48 (DNA damage-responsive protein 48): enables, IDA PMID:8444852
- RPT3 (proteasome regulatory particle base subunit RPT3): enables, IEA; ISS PMID:9584156
- IRC20 (E3 ubiquitin-protein ligase IRC20): enables, IDA PMID:33202365; IEA
- SSA1 (Hsp70 family ATPase SSA1): enables, IDA PMID:18706386; IDA PMID:7737974; IEA; IBA
- RAD50 (MRX complex DNA-binding subunit): enables, IDA PMID:15546877; IEA; ISS
- SWR1 (chromatin-remodeling protein SWR1): enables, IDA PMID:14645854; IBA; IEA
- SMC4 (condensin subunit SMC4): contributes to, IDA PMID:12719426 | enables, IEA
- ATM1 (ATP-binding cassette Fe/S cluster precursor transporter ATM1): enables, IDA PMID:25006243; IEA
- SMC2 (condensin subunit SMC2): contributes to, IDA PMID:12719426 | enables, IEA
- RPT1 (proteasome regulatory particle base subunit RPT1): enables, IEA; ISS PMID:7754704
- MLH3 (mismatch repair protein MLH3): enables, IEA; ISS PMID:23316435
- MLH1 (mismatch repair ATPase MLH1): enables, IDA PMID:11717305; IMP PMID:11717305; IEA
- PMS1 (ATP-binding mismatch repair protein): enables, IDA PMID:11717305; IMP PMID:11717305; IEA
- POF1 (nicotinamide-nucleotide adenylyltransferase): enables, IDA PMID:22204397; IBA
- ELP6 (Elongator subunit ELP6): contributes to, IDA PMID:22343726; IMP PMID:22343726
- YFH7 (Yfh7p): enables, IDA PMID:18004758
- ACT1 (actin): enables, IDA PMID:8245125
- HRQ1 (ATP-dependent 3'-5' DNA helicase): enables, EXP PMID:23026052; IEA
- HSP104 (chaperone ATPase HSP104): enables, IDA PMID:16135516; IMP PMID:16135516; IMP PMID:9674429; IEA; 1 more
- NPA3 (GTPase NPA3): enables, IDA PMID:15082539
- MCX1 (Mcx1p): enables, IDA PMID:25957689; IEA; IBA
- INO80 (chromatin-remodeling ATPase INO80): enables, IDA PMID:10952318; IBA; IEA
- SMC5 (DNA repair ATPase SMC5): enables, IDA PMID:21293191
- AFG3 (AAA family ATPase AFG3): enables, EXP PMID:17245427; IDA PMID:19748354; IMP (has input MRPL32) PMID:19748354; IMP (has input CCP1) PMID:19748354; 2 more
- TIF1 (translation initiation factor eIF4A): enables, EXP PMID:12535527; EXP PMID:1502180; IEA
- ATP16 (F1F0 ATP synthase subunit delta): contributes to, IDA PMID:18722382
- MSH6 (mismatch repair ATPase MSH6): enables, IDA PMID:9819445; IEA
- ARP2 (actin-related protein 2): enables, IMP PMID:16862144
- SSA2 (Hsp70 family chaperone SSA2): enables, IEA; IBA; ISS PMID:8151709
- SSC1 (Hsp70 family ATPase SSC1): enables, IDA PMID:11096111; IEA; ISS; IBA
- IRC5 (putative ATPase): enables, ISS PMID:10077188
- PEX6 (AAA family ATPase peroxin 6): enables, IMP PMID:15634331; EXP PMID:26066397; EXP PMID:26170309; EXP PMID:29321502; 2 more
- SEN1 (DNA/RNA helicase SEN1): enables, EXP PMID:36864660; IEA
- BUD32 (serine/threonine protein kinase BUD32): enables, IDA (part of telomere maintenance) PMID:36416748; IMP (part of telomere maintenance) PMID:36416748; ISS; ISS PMID:23945934
- IOC4 (Ioc4p): contributes to, IDA PMID:12482963
- SSB2 (Hsp70 family ATPase SSB2): enables, IDA PMID:9860955; IEA; IBA
- ATP15 (F1F0 ATP synthase subunit epsilon): contributes to, IDA PMID:15294286; IDA PMID:18722382
- HSP78 (chaperone ATPase HSP78): enables, IDA PMID:11734006; IMP PMID:11734006; IEA; IBA
- IOC2 (Ioc2p): contributes to, IDA PMID:12482963
- AFG2 (AAA family ATPase AFG2): enables, IDA PMID:12006565; IDA PMID:23185031; IMP PMID:24371142; IEA; 1 more
- MPH1 (3'-5' DNA helicase): enables, EXP PMID:15634678; IEA
- SMC3 (cohesin subunit SMC3): contributes to, IDA (has input SMC1; has input MCD1) PMID:17055978 | enables, IEA
- PEX1 (AAA family ATPase peroxin 1): enables, IMP PMID:15634331; EXP PMID:26066397; EXP PMID:26170309; EXP PMID:29321502; 2 more
- RAD3 (TFIIH/NER complex ATP-dependent 5'-3' DNA helicase subunit RAD3): enables, EXP PMID:2827162; EXP PMID:2846277; EXP PMID:2957691; IEA
- DBP1 (putative DEAD-box ATP-dependent RNA helicase DBP1): enables, IDA PMID:31299079; IEA
- SSB1 (Hsp70 family ATPase SSB1): enables, IDA PMID:9860955; IEA; IBA
- DNA2 (bifunctional ATP-dependent DNA helicase/ssDNA endodeoxyribonuclease DNA2): enables, EXP PMID:7644470; EXP PMID:9756935; IEA
- OLI1 (F0 ATP synthase subunit c): contributes to, IDA PMID:18722382
- SSQ1 (Hsp70 family ATPase SSQ1): enables, IDA PMID:12756240; EXP PMID:16431909; EXP PMID:26545917; IEA; 1 more
- HSP150 (heat shock protein HSP150): enables, IDA PMID:21446055; IMP PMID:21446055
- TIF2 (translation initiation factor eIF4A): enables, EXP PMID:12535527; EXP PMID:1502180; IEA
- HEF3 (translation elongation factor EF-3): enables, IDA PMID:9544245; IEA; IBA
- RAD54 (DNA-dependent ATPase RAD54): enables, EXP PMID:32502392; IEA
- ORC1 (origin recognition complex subunit 1): enables, IMP PMID:9038340; IEA
- SAP1 (putative AAA family ATPase SAP1): enables, IEA; IBA; ISA PMID:8654588
- NAM7 (ATP-dependent RNA helicase NAM7): enables, IDA PMID:30218034; IDA PMID:8816461; IDA PMID:8816462; ISS; 1 more
- SEC18 (AAA family ATPase SEC18): enables, IDA (has input SEC17) PMID:10387016; IEA; IBA
- ATP1 (F1F0 ATP synthase subunit alpha): contributes to, IDA PMID:18722382
- REA1 (AAA family ATPase midasin): enables, IDA PMID:30460895; IMP PMID:30460895; IEA; IBA
- HSP60 (chaperone ATPase HSP60): enables, IDA PMID:7902576; IDA PMID:9256426
- IOC3 (Ioc3p): contributes to, IDA PMID:12482963
- RPT2 (proteasome regulatory particle base subunit RPT2): enables, IDA PMID:7721833; IEA
- YEF3 (translation elongation factor EF-3): enables, IMP PMID:16954224; EXP PMID:29300771; EXP PMID:6456269; EXP PMID:7657623; 3 more
- KAR2 (Hsp70 family ATPase KAR2): enables, IDA PMID:1325440; IEA; ISS; IBA
- SGS1 (ATP-dependent DNA helicase SGS1): enables, EXP PMID:10198430; EXP PMID:9545297; IEA
- ATP2 (F1F0 ATP synthase subunit beta): contributes to, IDA PMID:15294286; IDA PMID:18722382
- YTA7 (chromatin segregase YTA7): enables, IMP PMID:32079723; IEA; IBA
- SPB4 (ATP-dependent RNA helicase SPB4): enables, EXP PMID:2408148; IEA
- YTA6 (putative AAA family ATPase YTA6): enables, IEA; IBA; ISS PMID:7754704
- RRP3 (RNA-dependent ATPase RRP3): enables, EXP PMID:18975973; EXP PMID:23153376; EXP PMID:8774901; IEA
- MOT1 (DNA-binding ATPase): enables, IDA PMID:9234740; IEA
- ELP4 (Elongator subunit ELP4): contributes to, IDA PMID:22343726
- PRP5 (DEAD-box RNA helicase PRP5): enables, IDA PMID:41027713; IEA
- GCN20 (putative AAA family ATPase GCN20): enables, IEA; ISS PMID:7621831
- OLA1 (Obg-like ATPase): enables, IDA PMID:17430889; IEA; IBA
- MSP1 (protein-degrading AAA family ATPase MSP1): enables, IEA; ISS PMID:8226973
- GET3 (guanine nucleotide exchange factor GET3): enables, IDA PMID:12680698; TAS; IEA; IBA
- BCS1 (bifunctional AAA family ATPase chaperone/translocase BCS1): enables, IMP PMID:10508156; IEA
- ATP17 (F1F0 ATP synthase subunit f): contributes to, IDA PMID:18722382
- COQ8 (protein kinase COQ8): enables, IDA PMID:27499294; IMP PMID:27499294
- CFD1 (iron-sulfur cluster assembly protein CFD1): contributes to, IDA (has input NBP35) PMID:26195633
- CDC48 (AAA family ATPase CDC48): enables, EXP PMID:21454554; IDA PMID:7492595; IEA; IBA
- ATP14 (F1F0 ATP synthase subunit h): contributes to, IDA PMID:18722382
- RPT5 (proteasome regulatory particle base subunit RPT5): enables, IEA; ISS PMID:9584156
- SLH1 (RNA helicase): enables, IDA PMID:30893611; IEA
- RFC3 (replication factor C subunit 3): enables, IDA PMID:8302859; IEA
- RRM3 (DNA helicase): enables, EXP PMID:12050116; IEA
- CDC6 (AAA family ATPase CDC6): enables, IDA PMID:8083240; TAS; IEA
- IKI1 (Elongator subunit IKI1): contributes to, IDA PMID:22343726; IMP PMID:22343726
- CHD1 (chromatin-remodeling ATPase CHD1): enables, EXP PMID:33174727; IBA; IEA
- RPT4 (proteasome regulatory particle base subunit RPT4): enables, IEA; ISS PMID:11590019
- VPS4 (AAA family ATPase VPS4): enables, IDA PMID:16505166; IDA PMID:9155008; IMP PMID:9155008; IDA PMID:9606181; 2 more
- DHH1 (DExD/H-box ATP-dependent RNA helicase DHH1): enables, IMP (part of pseudohyphal growth) PMID:32989641; IMP (part of invasive filamentous growth) PMID:32989641; IEA
- SSL2 (TFIIH/NER complex ATPase/helicase subunit SSL2): enables, EXP PMID:25775526; EXP PMID:8202161; IEA
- PRP22 (DEAH-box ATP-dependent RNA helicase PRP22): enables, EXP PMID:23096351; IEA
- DBP2 (DEAD-box ATP-dependent RNA helicase DBP2): enables, EXP PMID:22679025; EXP PMID:23721653; IEA
- HFM1 (DNA helicase): enables, EXP PMID:11376001; EXP PMID:11971962; IEA
- SSA3 (Hsp70 family ATPase SSA3): enables, IGI with SSA1 PMID:3302682; IEA; IBA
- FAP7 (nucleoside-triphosphatase): enables, EXP PMID:22770215; IDA PMID:24823650; IEA
- YTA12 (m-AAA protease subunit YTA12): enables, EXP PMID:17245427; IDA PMID:19748354; IMP PMID:19748354; EXP PMID:8681382; 1 more
- RDH54 (DNA-dependent ATPase RDH54): enables, EXP PMID:10970884; IEA
- KAR3 (Kar3p): enables, IDA PMID:11387196; EXP PMID:17382884; EXP PMID:22734002; EXP PMID:9859995
- ISW1 (chromatin-remodeling ATPase ISW1): contributes to, IDA PMID:12482963
- SPF1 (ion-transporting P-type ATPase SPF1): enables, IDA PMID:12058017; IMP PMID:12058017; IDA PMID:22745129; IDA PMID:24392018; 2 more
- PIF1 (DNA helicase PIF1): enables, EXP PMID:1849081; EXP PMID:23446274; EXP PMID:23596008; EXP PMID:8253734; 1 more
- FUN30 (DNA-dependent ATPase FUN30): enables, EXP PMID:20075079; IEA
- HSC82 (Hsp90 family chaperone HSC82): enables, IDA PMID:18492664; IEA; IBA
- MSH2 (mismatch repair ATPase MSH2): enables, IDA PMID:9819445
- MCM3 (MCM DNA helicase complex subunit MCM3): contributes to, IDA PMID:12480933; IMP PMID:12480933 | enables, IEA
- NBP35 (Fe-S cluster-binding ATPase): contributes to, IDA (has input CFD1) PMID:26195633 | enables, IDA PMID:26195633; IMP PMID:8921898
- DBP8 (ATP-dependent RNA helicase DBP8): enables, IDA PMID:16772403; IEA
- CAF16 (putative ATP-binding cassette family ATPase CAF16): enables, IEA; ISS PMID:10581358

Genes annotated directly: enables, IEA (104):
- ADP1 (putative ATP-dependent permease ADP1)
- AUS1 (ATP-binding cassette sterol transporter AUS1)
- BMS1 (GTPase BMS1)
- BPT1 (ATP-binding cassette bilirubin transporter BPT1)
- BRR2 (ATP-dependent RNA helicase BRR2)
- CCC2 (Cu(2+)-transporting P-type ATPase CCC2)
- CCT2 (chaperonin-containing T-complex subunit CCT2)
- CCT3 (chaperonin-containing T-complex subunit CCT3)
- CCT4 (chaperonin-containing T-complex subunit CCT4)
- CCT5 (chaperonin-containing T-complex subunit CCT5)
- CCT6 (chaperonin-containing T-complex subunit CCT6)
- CCT7 (chaperonin-containing T-complex subunit CCT7)
- CCT8 (chaperonin-containing T-complex subunit CCT8)
- CTF18 (Ctf18p)
- DBP10 (ATP-dependent RNA helicase DBP10)
- DBP3 (RNA-dependent ATPase DBP3)
- DBP5 (ATP-dependent RNA helicase DBP5)
- DBP6 (putative ATP-dependent RNA helicase DBP6)
- DBP7 (putative ATP-dependent RNA helicase)
- DBP9 (ATP-dependent DNA/RNA helicase)
- DED1 (DEAD-box ATP-dependent RNA helicase DED1)
- DHR2 (RNA helicase)
- DNF1 (aminophospholipid-translocating P4-type ATPase DNF1)
- DNF2 (aminophospholipid-translocating P4-type ATPase DNF2)
- DNF3 (aminophospholipid-translocating P4-type ATPase DNF3)
- DRS1 (putative ATP-dependent RNA helicase)
- DRS2 (aminophospholipid-translocating P4-type ATPase DRS2)
- ECM16 (ATP-dependent RNA helicase ECM16)
- ECM32 (RNA helicase)
- ENA1 (Na(+)/Li(+)-exporting P-type ATPase ENA1)
- ENA2 (Na(+)-exporting P-type ATPase ENA2)
- ENA5 (putative Na(+)-exporting P-type ATPase ENA5)
- FAL1 (ATP-dependent RNA helicase FAL1)
- HAS1 (ATP-dependent RNA helicase HAS1)
- HCA4 (RNA-dependent ATPase HCA4)
- HMI1 (ATP-dependent 3'-5' DNA helicase)
- LHS1 (Hsp70 family chaperone LHS1)
- MAK5 (ATP-dependent RNA helicase)
- MCM2 (MCM DNA helicase complex subunit MCM2)
- MCM4 (MCM DNA helicase complex subunit MCM4)
- MCM5 (MCM DNA helicase complex subunit MCM5)
- MCM6 (MCM DNA helicase complex subunit MCM6)
- MDL2 (ATP-binding cassette permease MDL2)
- MGS1 (ssDNA-dependent ATPase MGS1)
- MLH2 (mismatch repair protein MLH2)
- MRH4 (ATP-dependent RNA helicase)
- MSS116 (ATP-dependent RNA helicase)
- MTR4 (ATP-dependent RNA helicase MTR4)
- NEO1 (aminophospholipid-translocating P4-type ATPase NEO1)
- NEW1 (New1p)
- NFT1 (putative multidrug transporter NFT1)
- ORC5 (origin recognition complex subunit 5)
- PCA1 (cation-transporting P-type ATPase PCA1)
- PDR10 (ATP-binding cassette multidrug transporter PDR10)
- PDR11 (ATP-binding cassette multidrug transporter PDR11)
- PDR12 (ATP-binding cassette multidrug transporter PDR12)
- PDR15 (ATP-binding cassette multidrug transporter PDR15)
- PDR18 (ATP-binding cassette multidrug transporter PDR18)
- PDR5 (ATP-binding cassette multidrug transporter PDR5)
- PIM1 (ATP-dependent Lon protease PIM1)
- PMA1 (H(+)-exporting P2-type ATPase PMA1)
- PMA2 (H(+)-exporting P2-type ATPase PMA2)
- PMC1 (calcium-transporting ATPase PMC1)
- PMR1 (Ca(2+)/Mn(2+)-transporting P-type ATPase PMR1)
- PRP16 (DEAH-box RNA helicase PRP16)
- PRP2 (DEAH-box RNA-dependent ATPase PRP2)
- PRP28 (mRNA splicing protein PRP28)
- PRP43 (DEAH-box ATP-dependent RNA helicase PRP43)
- PXA1 (ATP-binding cassette long-chain fatty acid transporter PXA1)
- PXA2 (ATP-binding cassette long-chain fatty acid transporter PXA2)
- RAD26 (DNA-dependent ATPase RAD26)
- RFC1 (replication factor C subunit 1)
- RFC2 (replication factor C subunit 2)
- RFC4 (replication factor C subunit 4)
- RIO1 (protein kinase RIO1)
- RLI1 (Fe-S cluster-binding ribosome biosynthesis protein)
- ROK1 (RNA-dependent ATPase ROK1)
- RPT6 (proteasome regulatory particle base subunit RPT6)
- RVB1 (RuvB family ATP-dependent DNA helicase pontin)
- RVB2 (RuvB family ATP-dependent DNA helicase reptin)
- SKI2 (SKI complex RNA helicase subunit SKI2)
- SMC1 (cohesin subunit SMC1)
- SMC6 (DNA repair protein SMC6)
- SNQ2 (ATP-binding cassette transporter SNQ2)
- SRS2 (DNA helicase SRS2)
- SSE1 (adenyl-nucleotide exchange factor SSE1)
- SSE2 (adenyl-nucleotide exchange factor SSE2)
- STE6 (ATP-binding cassette a-factor transporter STE6)
- STH1 (RSC chromatin remodeling complex ATPase subunit STH1)
- SUB2 (ATP-dependent RNA helicase SUB2)
- SUV3 (ATP-dependent RNA helicase SUV3)
- TCP1 (chaperonin-containing T-complex alpha subunit TCP1)
- VMR1 (putative ATP-binding cassette multidrug transporter VMR1)
- YBT1 (bile acid-transporting ATPase YBT1)
- YCF1 (ATP-binding cassette glutathione S-conjugate transporter YCF1)
- YDR061W (uncharacterized protein)
- YKR104W (uncharacterized protein)
- YKU70 (ATP-dependent DNA helicase YKU70)
- YKU80 (ATP-dependent DNA helicase YKU80)
- YLR419W (RNA helicase)
- YME1 (i-AAA protease YME1)
- YOL075C (uncharacterized protein)
- YOR1 (ATP-binding cassette transporter YOR1)
- YPK9 (putative acid anhydride hydrolase)

Genes annotated directly: enables, ISS; IEA (5):
CHL1, MCM7, ULS1, HCS1, SNF2

Genes annotated directly: enables, IEA; IBA (6):
- AFG1 (Afg1p)
- ECM10 (Hsp70 family ATPase ECM10)
- RIX7 (putative AAA family ATPase RIX7)
- SSA4 (Hsp70 family chaperone SSA4)
- SSZ1 (ribosome-associated complex protein SSZ1)
- YLF2 (Ylf2p)

Genes annotated directly: enables, IBA (6):
CTL1, YGR210C, CET1, SMY1, KIP2, KIP3

Complexes and other annotated entities (25):
- CDC48-SHP1 AAA ATPase complex: enables, NAS PMID:31249134
- Nuclear origin recognition complex: enables, NAS PMID:27148210
- Myosin class I complex, MYO3 variant: enables, NAS PMID:16824951
- DNA replication factor C complex, RAD24 variant: enables, IDA PMID:12604797
- Cytoplasmic dynein complex: enables, NAS PMID:16873064
- SKI complex: enables, IDA PMID:23953113
- Myosin class V complex, MYO2 variant: enables, NAS PMID:11381095
- GET complex: enables, IDA PMID:21866104
- MRX double-strand break repair complex: enables, NAS PMID:27746018
- VPS4 complex: enables, IMP PMID:16601096
- MutLalpha endonuclease complex: enables, IDA PMID:11717305
- TIM23 mitochondrial inner membrane pre-sequence translocase complex, motor variant: enables, NAS PMID:16107694
- CFD1-NBP35 Fe-S cluster assembly complex: enables, IDA PMID:26195633
- 26S proteasome complex: enables, NAS PMID:11590019
- CDC48-NPL4-VMS1 AAA ATPase complex: enables, NAS PMID:21070972
- MLH1-MLH3 endonuclease complex: enables, NAS PMID:23316435
- SWI/SNF chromatin remodelling complex: enables, IDA PMID:11163188
- Peroxisomal receptor export module complex: enables, NAS PMID:29321502
- MOT1-TBP transcription regulation complex: enables, IDA PMID:9234740
- CDC48-NPL4-UFD1 AAA ATPase complex: enables, NAS PMID:31249135
- Myosin class II complex: enables, NAS PMID:15210731
- INO80 chromatin remodeling complex: enables, IDA PMID:24034245
- Myosin class V complex, MYO4 variant: enables, NAS PMID:11381095
- Myosin class I complex, MYO5 variant: enables, NAS PMID:16824951
- DNA mismatch repair MutSalpha complex: enables, IDA PMID:16214425

GO term: ATP hydrolysis activity
Catalysis of the reaction: ATP + H2O = ADP + H+ phosphate. ATP hydrolysis is used in some reactions as an energy source, for example to catalyze a reaction or drive transport against a concentration gradient.
Identifier: GO:0016887
Synonyms: adenosine 5'-triphosphatase activity; adenosine triphosphatase activity; adenosinetriphosphatase activity; ATP hydrolase activity; ATP phosphohydrolase activity
Parent terms: is a ribonucleoside triphosphate phosphatase activity; part of ATP-dependent activity
